rhabdomyosarcoma
Homo sapiens, Rat Genome Database disease ontology annotations

A skeletal muscle cancer that arise from skeletal muscle progenitors.

Identifier: DOID:3247
Synonyms: rhabdomyosarcomas
Parent terms: is a skeletal muscle cancer
Child terms with annotated genes: embryonal rhabdomyosarcoma (27); spindle cell rhabdomyosarcoma (1); alveolar rhabdomyosarcoma (13)
Evidence codes: EXP inferred from experiment; IAGP association of genotype and phenotype; ISO sequence orthology

Genes annotated directly (35):
- ALK (ALK receptor tyrosine kinase): IAGP from ClinVar
- ANGPT2 (angiopoietin 2): ISO PMID:17849463
- BRCA2 (BRCA2 DNA repair associated): IAGP from ClinVar PMID:10188893
- CAD (carbamoyl-phosphate synthetase 2, aspartate transcarbamylase, and dihydroorotase): ISO PMID:7053379
- CBL (Cbl proto-oncogene): IAGP from ClinVar PMID:17446348; IAGP from ClinVar PMID:28492532
- CDKN2A (cyclin dependent kinase inhibitor 2A): ISO PMID:21565688
- CNR1 (cannabinoid receptor 1): EXP from CTD PMID:19509271
- CTNNB1 (catenin beta 1): IAGP from ClinVar PMID:10213482; IAGP from ClinVar PMID:11955436
- DICER1 (dicer 1, ribonuclease III): IAGP from ClinVar PMID:15242644; IAGP from ClinVar PMID:17923214; IAGP from ClinVar PMID:19556464
- FBXW7 (F-box and WD repeat domain containing 7): IAGP from ClinVar PMID:24436047
- FGFR4 (fibroblast growth factor receptor 4): IAGP from ClinVar PMID:19809159
- IGF2 (insulin like growth factor 2): EXP from CTD PMID:7981680
- KRAS (KRas proto-oncogene, GTPase): IAGP from ClinVar PMID:15696205
- MSH6 (mutS homolog 6): IAGP from ClinVar PMID:21520333
- MTOR (mechanistic target of rapamycin kinase): IAGP from ClinVar PMID:27993330
- MYC (MYC proto-oncogene, bHLH transcription factor): IAGP from ClinVar PMID:27993330
- NF1 (neurofibromin 1): IAGP from ClinVar PMID:10094256; IAGP from ClinVar PMID:20301288
- NOTCH1 (notch receptor 1): IAGP from ClinVar PMID:11003647; IAGP from ClinVar PMID:27993330
- NRAS (NRAS proto-oncogene, GTPase): IAGP from ClinVar PMID:10574788; IAGP from ClinVar PMID:19681119
- PIK3CA (phosphatidylinositol-4,5-bisphosphate 3-kinase catalytic subunit alpha): IAGP from ClinVar; IAGP from ClinVar PMID:20593314
- PMS2 (PMS1 homolog 2, mismatch repair system component): EXP from CTD PMID:19293170
- PTCH1 (patched 1): EXP from CTD PMID:19155313; IAGP from ClinVar; ISO PMID:19321799
- PTMA (prothymosin alpha): EXP from CTD PMID:16669873
- PTPRS (protein tyrosine phosphatase receptor type S): IAGP from ClinVar PMID:27993330
- RAF1 (Raf-1 proto-oncogene, serine/threonine kinase): IAGP from ClinVar PMID:16266992
- RBM10 (RNA binding motif protein 10): IAGP from ClinVar PMID:21910224
- REST (RE1 silencing transcription factor): IAGP from ClinVar PMID:26551668
- RRAS2 (RAS related 2): IAGP from ClinVar PMID:17656362; IAGP from ClinVar PMID:27993330
- SDHA (succinate dehydrogenase complex flavoprotein subunit A): IAGP from ClinVar PMID:20484225
- SDHC (succinate dehydrogenase complex subunit C): IAGP from ClinVar PMID:23083876
- SLC67A1 (solute carrier family 67 member 1): IAGP from ClinVar
- SUFU (SUFU negative regulator of hedgehog signaling): IAGP from ClinVar PMID:16294371
- TIMM10 (translocase of inner mitochondrial membrane 10): EXP from CTD PMID:16669873
- TP53 (tumor protein p53): IAGP from ClinVar PMID:10411893; IAGP from ClinVar PMID:10432928
- VEGFA (vascular endothelial growth factor A): EXP from CTD PMID:16116481

Further genes annotated to more specific terms (21):
- PAX3 (paired box 3)
- BUB1B (BUB1 mitotic checkpoint serine/threonine kinase B)
- FOXO1 (forkhead box O1)
- YAP1 (Yes1 associated transcriptional regulator)
- LRP1B (LDL receptor related protein 1B)
- SETD2 (SET domain containing 2, histone lysine methyltransferase)
- FGFR1 (fibroblast growth factor receptor 1)
- MAP2K1 (mitogen-activated protein kinase kinase 1)
- SMARCA4 (SWI/SNF related BAF chromatin remodeling complex subunit ATPase 4)
- BCOR (BCL6 corepressor)
- TP73 (tumor protein p73)
- BRAF (B-Raf proto-oncogene, serine/threonine kinase)
- WWTR1 (WW domain containing transcription regulator 1)
- ARID1A (AT-rich interaction domain 1A)
- DMD (dystrophin)
- ACVR1 (activin A receptor type 1)
- CTCF (CCCTC-binding factor)
- PAX7 (paired box 7)
- PTPN11 (protein tyrosine phosphatase non-receptor type 11)
- EP300 (EP300 lysine acetyltransferase)
- MYOD1 (myogenic differentiation 1)
